Organism: Homo sapiens
Source: GeneSigDB
Tissue: Leukemia
Study organism: Human
Platform: Custom cDNA Array
Source paper: PMID 15950496, Table2b1

Genes (20):
ACAN, ADAM17, ADAMTS4, ATF4, CHI3L2, COL2A1, COL6A1, COMP, FMOD, FN1, MMP1, MMP3, RPL13A, RPS9, SERPINA1, SERPINE1, SPP1, TGFB1, TIMP1, UBC

Signature: Leukemia_Gebauer05_20genes_PHCCells
Table 2b.Table showing the 20 most strongly expressed genes in PHC. The genes were ranked by the mean of normalized expression levels (??int??: intensity)
